Organism: Gallus gallus
Source: Gene Ontology annotations
Aspect: biological process
Evidence codes: IEA electronic annotation

Genes annotated directly (1):
- SLIT2 (slit guidance ligand 2): involved in, IEA

GO term: induction of negative chemotaxis
Any process that initiates the directed movement of a motile cell or organism towards a lower concentration in a concentration gradient of a specific chemical.
Identifier: GO:0050929
Parent terms: is a positive regulation of negative chemotaxis
